Organism: Homo sapiens
Source: Enrichr library Rummagene signatures
Set type: gene sets mined from supplementary tables of open-access papers
Resource: https://rummagene.com/

Labelled up (18):
AREG, BTC, CAMK2A, CAMK2D, CDKN1A, EGF, ERBB3, ERBB4, EREG, MAPK10, NRG1, NRG3, PAK3, PRKCB, SHC2, SHC3, SHC4, TGFA

Gene set: PMC7772531-mmc1.xlsx-DOWN LGG - UP ACBRI371-ErbB Signaling Pathway
Study: PMC7772531
